Disease: Gilles de la Tourette syndrome
Species: Caenorhabditis elegans
Database: Alliance of Genome Resources disease annotations
Description: A tic disorder that is characterized by multiple physical (motor) tics and at least one vocal (phonic) tic present for more than a year.
Identifier: DOID:11119
Synonyms: chronic motor and vocal tic disorder; combined multiple motor and vocal tic disorder; Gilles de la Tourette's disease; Gilles De La Tourette's Syndrome; GTS; Guinon's disease
Parent terms: is a syndrome; is a tic disorder; is a basal ganglia disease; is a Nervous System Heredodegenerative Disorders
Evidence codes: IEA electronic annotation

Associated genes (4):
- tdo-2 (Tryptophan 2,3-dioxygenase): implicated via orthology, IEA based on TDO2 (Hsa)
- dat-1 (Sodium-dependent dopamine transporter): implicated via orthology, IEA based on Slc6a3 (Mmu)
- F11E6.8 (Protein kinase domain-containing protein;Serine-threonine/tyrosine-protein kinase catalytic domain-containing protein): implicated via orthology, IEA based on Met (Mmu)
- dop-2 (Dopamine receptor 2): marker via orthology, IEA based on Drd2 (Rno)
